Organism: Drosophila melanogaster
Source: Alliance of Genome Resources curated wild-type expression

Genes expressed here (1):
- fru (fruitless): (adult stage, in situ reporter) PMID:21124455; (adult stage, in situ reporter) PMID:20832311

Structure: adult fruitless aSP-k (female) neuron
Adult fruitless neuron of the female with its cell body lateral to the lateral horn, dendritic arborization in the lateral horn and axonal projections to the lateral protocerebral complex (Yu et al., 2010). It receives input in the wedge and outputs onto and inhibits the female doublesex pMN2 (vpoDN) neuron (Wang et al., 2021). Most of its synaptic terminals are in the anterior ventrolateral protocerebrum (Yu et al., 2010; Baker et al., 2022). A projection also extends across the midline (Yu et al., 2010; Baker et al., 2022). It preferentially responds to male sine song, rather than pulse song (Baker et al., 2022). There are approximately 20 of these cells per hemisphere (Cachero et al., 2010).
Identifier: FBbt:00110469
Synonyms: adult female fruitless aSP8 neuron; female aSP-k neuron; female aSP3c neuron; female LC1 neuron
Parent terms: is a vaginal plate opening inhibitory neuron; is a adult fruitless aSP-k neuron; is a adult GABAergic neuron
